Organism: Homo sapiens
Source: ChEA3 tissue library, innate immunity
Content: genes co-expressed with the factor in samples of this tissue

Co-expressed genes (300):
HOXA11, HOXA13, H3C3, BOD1L2, HOXC10, HOXA10, RP11-555K2.2, HOXC5, AC055876.1, GOLGA8M, BMI1, GLO1, GOLGA8R, GOLGA8N, RP11-578F21.10, ERLIN1, H3C2, HOXC4, RP11-12A20.6, ADGRA2, IRX3, LYST, H2BC13, UROC1, CLEC2B,
PDK1, GFI1, RP11-382B18.5, MYB, CLEC2A, CTSG, CAB39L, HOXA3, MCIDAS, H2BC17, RP11-578F21.13, PDCD6IPP2, PPARGC1A, RAB44, PDYN, CYP11B1, H2AC13, RNF220, NDUFB4P6, GOLGA8J, AC159540.14, FDFT1, H3C10, ZNHIT1P1, VCX3A,
ANKRD28, MEIS1, UHRF2P1, SETDB2, H2AC11, CCDC136, H2BC7, ANKRD27, AFF2, H3C15, H3C14, S100P, RP11-162G10.1, KRT18P60, TSC22D3, H2BC11, COX8C, RP11-815J4.6, H2BC5, CTD-2566J3.2, TMEM247, HOXC6, ANKRD30BL, CCDC144A, COMMD3,
ZNF318, CLTCL1, PRTG, CCDC144BP, MKRN5P, MYCBP2, ANKRD36C, CEP152, PAQR6, PRB4, CCDC15, GOLGA8Q, H3C7, CUL7, AZU1, DENND3, SNRPGP14, H4C11, SLC25A12, ACKR5, ARHGAP11A, MAP7D3, ACP4, H2AC17, OR52B4,
H2AC21, NXF3, HOXA6, ATP8B4, MRPL42P6, LL0XNC01-73E8.1, RP3-431A14.4, STAR, RAB37, TAX1BP1, GALK2, DHCR7, H2AC4, USP32P1, KIZ, AL590762.10, CTB-52I2.4, SOHLH2, UNC79, H2BC4, RLIM, RPL23AP17, SLC26A9, NKTR, CUL9,
RP11-632K20.7, TMC3, UBR2, CTD-2540L5.9, PRB2, STK35, RP11-777B9.5, SPAG6, HERC2P9, VPS13A, MST1, FBXO9, STRCP1, ACSS1, SUGP2, RP11-134N8.2, RP11-578F21.6, TLN2, PHF3, ARHGAP8, LMO1, KLC4, FAM27E3, CTD-2010I16.1, H2BC14,
LINC03040, ESYT2, GML, ANKRD36, FBXO10, ATP8B3, FLI1, H2AC12, NSMAF, HPS4, AC104058.1, KIF28P, VCX, MSRB3, MYSM1, VPS13C, INSR, RP11-30B1.1, ZBED6, SNRPEP9, SORL1, CEP192, H4C2, GOLGA8O, FANCB,
EDEM3, ZNF33BP1, SRSF11, MAPK12, ARIH1, PIWIL4, RP11-75A9.3, AK2, CREB3L2, TRPM7, CDCA7L, NBPF9, H2BC21, EIF4E3, CICP4, TIGD1, ELOA3P, TAF1, OLA1, MID1IP1, TNN, SMAD3, RNF39, STARD9, DIAPH2,
KBTBD11, CTC-432M15.3, SLC15A2, RP11-12A20.4, LAMP5, MST1P2, MSH5, ZDHHC20P1, ZC3H11A, TGM5, KCNJ13, RP11-403E24.1, RP11-568G11.4, DCST2, SMC1B, SHPRH, RP11-534P19.1, PTAR1, PHACTR3, H2BC3, MTR, GOLGA8S, WHAMMP2, XK, SYCP2,
NT5DC3, DLX1, SLC17A9, RP11-332E19.1, STAG2, ALDH18A1, CCDC14, IRF2BP2, PRB3, RP11-219A15.1, QTGAL, H4C9, AL590762.11, ZNF518A, RAB27B, PDS5A, TPX2, HERC1, USP48, HMBOX1, BNIP3P42, RPL4, ARMH1, STXBP5L, RP11-1023L17.2,
KLRF2, ACSS2, DNM1P46, RP4-814D15.1, GPR79P, H1-2, H4C5, TBC1D20, H3C13, H4C8, CCNG1, ANAPC1, CST7, RP11-312P21.2, RP11-114M5.1, RFX7, FOXN4, ALX4, RPS12P31, TPP2, UPF3B, ICE2, UBR5, IDI1, EIF3E,
CDCA4P4, DTWD1, RBM44, HLCS, L3MBTL1, DNHD1, PXK, SCMH1, RUSF1, RP11-439E19.6, PHKA2, RP11-226E21.4, RP11-329J18.4, HERC2, CAD, COMMD3-BMI1, NRXN3, RP11-548K12.6, RNF24, ATM, H2BC9, PPP3R1, VPS8, AC003989.3, SNHG32

Transcription factor: HOXA9 (homeobox A9)
